# HP_MICROVESICULAR_HEPATIC_STEATOSIS

Organism: Homo sapiens
Source: MSigDB 2026.2.Hs, Human Phenotype Ontology

Microvesicular hepatic steatosis. A form of hepatic steatosis characterized by the presence of small, lipid-laden vesicles in the affected hepatocytes. [https://orcid.org/0000-0002-0736-9199]

Members (23):
- LRPPRC (leucine rich pentatricopeptide repeat containing)
- BCS1L (BCS1 ubiquinol-cytochrome c reductase complex chaperone)
- LYRM4 (LYR motif containing 4)
- UNC45A (unc-45 myosin chaperone A)
- MPV17 (mitochondrial inner membrane protein MPV17)
- SLC25A13 (solute carrier family 25 member 13)
- POLG2 (DNA polymerase gamma 2, accessory subunit)
- VPS4A (vacuolar protein sorting 4 homolog A)
- DNAJC19 (DnaJ heat shock protein family (Hsp40) member C19)
- NGLY1 (N-glycanase 1)
- TRMU (tRNA mitochondrial 2-thiouridylase)
- JKAMP (JNK1/MAPK8 associated membrane protein)
- TFAM (transcription factor A, mitochondrial)
- PIGA (phosphatidylinositol glycan anchor biosynthesis class A)
- YARS1 (tyrosyl-tRNA synthetase 1)
- NEUROG3 (neurogenin 3)
- POLG (DNA polymerase gamma, catalytic subunit)
- NAA10 (N-alpha-acetyltransferase 10, NatA catalytic subunit)
- MRPL44 (mitochondrial ribosomal protein L44)
- TOMM7 (translocase of outer mitochondrial membrane 7)
- CARS2 (cysteinyl-tRNA synthetase 2, mitochondrial)
- ACAD9 (acyl-CoA dehydrogenase family member 9)
- SLC22A5 (solute carrier family 22 member 5)

Exact source: HP:0001414
